Organism: Caenorhabditis elegans
Source: WormBase anatomy annotations

Genes expressed here (3):
- elt-6 (Transcription factor elt-6): WBPaper00004833
- hcp-3 (Histone H3-like centromeric protein hcp-3): uncertain, WBPaper00005281
- egl-18 (Putative transcription factor egl-18): WBPaper00004833

Structure: ABalpappaap
embryonic cell
Identifier: WBbt:0006431
Parent terms: is a embryonic cell
